Organism: Homo sapiens
Source: Harmonizome dataset DisGeNET Gene-Phenotype Associations
Set type: phenotype
Association: gene-phenotype associations curated from genetic association studies
Measurement: genetic association by data aggregation from genome-wide association and other genetic association studies

Genes (15):
- SLC25A22 (solute carrier family 25 member 22)
- CDKL5 (cyclin dependent kinase like 5)
- STXBP1 (syntaxin binding protein 1)
- TRIM8 (tripartite motif containing 8)
- SCN2A (sodium voltage-gated channel alpha subunit 2)
- CASK (calcium/calmodulin dependent serine protein kinase)
- PNKP (polynucleotide kinase 3'-phosphatase)
- NEUROD2 (neuronal differentiation 2)
- SIK1 (salt inducible kinase 1)
- KCNA1 (potassium voltage-gated channel subfamily A member 1)
- PIGQ (phosphatidylinositol glycan anchor biosynthesis class Q)
- ATP6V1B2 (ATPase H+ transporting V1 subunit B2)
- ARX (aristaless related homeobox)
- GNAO1 (G protein subunit alpha o1)
- PIGP (phosphatidylinositol glycan anchor biosynthesis class P)

Set: Absent Thumbnail
Link: https://www.disgenet.org/browser/0/1/0/C4022849
